Organism: Homo sapiens
Source: Harmonizome dataset Pathway Commons Protein-Protein Interactions
Set type: interacting protein
Association: protein-protein associations from low-throughput or high-throughput protein-protein interaction data
Measurement: association by data aggregation

Genes (70):
ALK, ARHGAP35, ARID1A, ARNT2, ATF7, BCL11A, BCL6, CACNA1A, CSMD1, DDX6, DNAH9, DROSHA, E2F3, EBF1, EHMT1, EIF2AK3, EIF4ENIF1, ELF1, EPHB6, ERCC5, HDAC4, HDAC5, HDAC9, HELZ2, HNF1A,
HSF4, IDI2, KDM2A, KIF13B, KMT2B, LPAR2, LPAR4, LSM1, MAPK8IP3, MED23, MTMR6, NCOR2, NKRF, OLA1, OSBPL1A, PANX3, PARP12, PCDH9, PLPP3, POU2F3, PPARGC1A, SAE1, SENP7, SIN3A, SMO,
SPEN, SPTLC2, TBL1XR1, TDP2, TNFSF8, TRAF1, TRAF2, TRAF3, TRAF3IP3, TRAF5, TRAIP, TRIB3, UBC, UTP6, WDR35, WNK4, WNT16, YY1, ZMYND8, ZNF443

Gene set: TNFRSF8
tumor necrosis factor receptor superfamily, member 8. The protein encoded by this gene is a member of the TNF-receptor superfamily. This receptor is expressed by activated, but not by resting, T and B cells. TRAF2 and TRAF5 can interact with this receptor, and mediate the signal transduction that leads to the activation of NF-kappaB. This receptor is a positive regulator of apoptosis, and also has been shown to limit the proliferative potential of autoreactive CD8 effector T cells and protect the body against autoimmunity. Two alternatively spliced transcript variants of this gene encoding distinct isoforms have been reported. [provided by RefSeq, Jul 2008] (NCBI Entrez Gene Database, 943)
Link: http://www.ncbi.nlm.nih.gov/gene/943
